Organism: Mus musculus
Source: Enrichr library MGI Mammalian Phenotype 2017
Set type: genes associated with a phenotype

Genes (9):
- Nrtn (neurturin)
- Gfra1 (glial cell line derived neurotrophic factor family receptor alpha 1)
- Ntsr1 (neurotensin receptor 1)
- Gdnf (glial cell line derived neurotrophic factor)
- Dlx2 (distal-less homeobox 2)
- Gucy1b1 (guanylate cyclase 1, soluble, beta 1)
- Myh11 (myosin, heavy polypeptide 11, smooth muscle)
- Smtn (smoothelin)
- Gfra2 (glial cell line derived neurotrophic factor family receptor alpha 2)

Gene set: MP:0003290 intestinal hypoperistalsis
